Organism: Homo sapiens
Source: Enrichr library Rare Diseases GeneRIF Gene Lists
Set type: genes associated with a disease
Resource: https://www.ncbi.nlm.nih.gov/gene/about-generif

Genes (11):
BSG, CD14, DNASE1L1, HNRNPK, IL1B, IL6, SOD2, SPI1, TLR2, TLR4, TNF

Gene set: Human monocytic ehrlichiosis
